# Keratosis seborrheic

Organism: Homo sapiens
Source: Enrichr library Rare Diseases GeneRIF Gene Lists
Set type: genes associated with a disease
Resource: https://www.ncbi.nlm.nih.gov/gene/about-generif

Genes (44):
ATF3, BCL2, CCND1, CD34, CDKN2A, CTSV, DPP4, EGF, EGFR, EGLN1, EN1, EPAS1, FGFR3, FOXN1, HIF1A, HRAS, HSD11B1, HSD11B2, INHBA, KIT, KITLG, KRAS, LUM, MAPK1, MAPK3,
MKI67, MME, MMP9, NOP53, PIK3CA, POU2F3, POU5F1, PTTG1, S100A6, SKIL, SNAI2, STAT3, TNFSF12, TOM1L1, TP53, TP53BP1, TP63, TP73, VEGFA
